deoxyribonucleotide metabolic process (GO:0009262)
Caenorhabditis elegans, WormEnrichr library Coexpression Predicted GO Biological Process 2018

Set type: genes predicted for the term from their co-expression with genes already linked to it

Genes (175):
act-2, adr-2, akt-1, amx-1, aptf-2, aptf-4, ari-1.2, ari-1.3, asp-19, atg-16.1, atgl-1, baf-1, bath-42, bub-3, C27F2.10, C55B6.1, capg-2, ccch-5, cdc-25.3, cdk-1, cdk-4, cdl-1, cec-3, csn-2, csn-3,
ctf-8, cul-1, cyb-1, cyb-3, cyn-4, cyn-8, ddi-1, ddx-17, div-1, dot-1.4, drsh-1, dsh-2, efl-1, eftu-2, egl-6, emb-27, ensa-1, epg-2, ergo-1, eri-5, F13B12.1, F18E3.10, F19B6.1, F19F10.1, F39F10.3,
fbxl-2, flh-1, flh-3, fndc-1, fzy-1, gad-1, gadr-4, gbh-1, gfi-3, gip-1, gmpr-1, gpaa-1, gsr-1, hcf-1, hda-3, hel-1, henn-1, him-10, hlh-3, hsr-9, hst-2, ify-1, imp-1, K08E4.2, kle-2,
knl-1, lin-53, lin-61, lin-65, lmn-1, lrr-1, mcm-4, mcm-7, mdf-2, mdt-31, mis-12, nasp-1, nasp-2, ncbp-1, ndc-80, npp-1, npp-19, npp-2, npp-5, nrde-3, nrde-4, orc-5, ostb-1, paa-1, pafo-1,
pam-1, pap-1, pap-3, patr-1, pbs-7, pcn-1, pdk-1, pfd-6, pigb-1, plk-1, plrg-1, pole-2, pri-1, prmt-9, prp-19, prp-31, prps-1, rad-23, ran-1, rba-1, rfc-4, rfl-1, rnh-2, row-1, rpa-1,
rpa-2, rpl-12, rpn-6.1, rpoa-12, rpt-2, rsa-1, rsp-6, rsp-7, san-1, sdc-1, sdz-28, sel-10, set-1, sir-2.1, skp-1, skr-10, skr-7, slc-17.2, smg-4, smn-1, sms-2, snfc-5, snrp-40.1, spt-16, srdf-2.1,
srh-122, srh-133, srh-301, srrt-1, sut-6, swan-1, swsn-2.2, syf-3, taf-11.1, tba-1, tdp-1, thoc-3, toe-2, txt-2, ubc-7, ubq-1, unc-37, ung-1, vet-6, vrk-1, wdfy-2, wdr-5.1, Y94A7B.11, yif-1, zen-4
